Organism: Candida tropicalis MYA-3404
Source: Gene Ontology annotations
Aspect: molecular function
Evidence codes: IEA electronic annotation

Genes annotated directly (3):
- GPI8 (GPI-anchor transamidase): enables, IEA
- LAP3 (bleomycin hydrolase): enables, IEA
- MCA1 (Ca(2+)-dependent cysteine protease): enables, IEA

Further genes annotated to more specific terms (1):
RIM13

GO term: cysteine-type endopeptidase activity
Catalysis of the hydrolysis of internal, alpha-peptide bonds in a polypeptide chain by a mechanism in which the sulfhydryl group of a cysteine residue at the active center acts as a nucleophile.
Identifier: GO:0004197
Synonyms: thiol endopeptidase activity
Parent terms: is a endopeptidase activity; is a cysteine-type peptidase activity
Child terms with annotated genes: calcium-dependent cysteine-type endopeptidase activity (1)
